Organism: Candida parapsilosis CDC317
Source: Gene Ontology annotations
Aspect: cellular component
Evidence codes: IEA electronic annotation

Genes annotated directly (1):
- ACF2 (Acf2p): located in, IEA

GO term: ascus epiplasm
Ascus cytoplasm that is not packaged into ascospores.
Identifier: GO:0072324
Parent terms: is a cellular anatomical structure
